Cell type: T cell, Bronchoalveolar lavage
Species: Homo sapiens
Database: CellMarker 2.0
Cell Ontology: CL:0000084
Papers: Circuits between infected macrophages and T cells in SARS-CoV-2 pneumonia. Nature 2021 (PMID 33429418)
Tissue: Bronchoalveolar lavage
Condition: normal

Marker genes (1):
- CD3: experiment (PMID 33429418)
